Organism: Homo sapiens
Source: Alliance of Genome Resources disease annotations
Evidence codes: IAGP association of genotype and phenotype

Associated genes (1):
- LPAR6 (lysophosphatidic acid receptor 6): implicated, IAGP

Disease: hypotrichosis 8
A hypotrichosis has material basis in a autosomal recessive mutation of the LPAR6 gene on chromosome 13q14.2.
Identifier: DOID:0110705
Synonyms: HYPT8; LAH3; localized hypotrichosis, autosomal recessive 3; LPAR6-RELATED DISORDER
Parent terms: is a autosomal recessive disease; is a hypotrichosis
